# autosomal recessive cutis laxa type IIB

Organism: Xenopus laevis
Source: Alliance of Genome Resources disease annotations
Evidence codes: IEA electronic annotation

A cutis laxa characterized by progeroid features that has material basis in homozygous or compound heterozygous mutation in the PYCR1 gene on chromosome 17q25.3.

Associated genes (1):
- pycr1.L (pyrroline-5-carboxylate reductase family, member 1 L homeolog): implicated via orthology, IEA based on PYCR1 (Hsa)

Identifier: DOID:0070137
Synonyms: ARCL2B; ARCL2, progeroid type; autosomal recessive cutis laxa type 2B; cutis laxa with progeroid features
Parent terms: is a autosomal recessive cutis laxa type II classic type
